Cytoplasmic U snRNP body
Homo sapiens, Enrichr library Jensen COMPARTMENTS

Set type: proteins located in a subcellular compartment
Resource: http://compartments.jensenlab.org/

Genes (9):
- ACE (angiotensin I converting enzyme)
- ATF3 (activating transcription factor 3)
- ATF4 (activating transcription factor 4)
- GEMIN2 (gem nuclear organelle associated protein 2)
- HPRT1 (hypoxanthine phosphoribosyltransferase 1)
- PIGA (phosphatidylinositol glycan anchor biosynthesis class A)
- PTH (parathyroid hormone)
- SMN1 (survival of motor neuron 1, telomeric)
- SMN2 (survival of motor neuron 2, centromeric)
